# varicocele

Organism: Danio rerio
Source: Alliance of Genome Resources disease annotations
Evidence codes: IEA electronic annotation

A condition characterized by the dilated tortuous veins of the SPERMATIC CORD with a marked left-sided predominance. Adverse effect on male fertility occurs when varicocele leads to an increased scrotal (and testicular) temperature and reduced testicular volume.

Associated genes (11):
- fas (Fas cell surface death receptor): marker via orthology, IEA based on Fas (Rno)
- hif1aa (hypoxia inducible factor 1 subunit alpha a): marker via orthology, IEA based on Hif1a (Rno)
- hif1ab (hypoxia inducible factor 1 subunit alpha b): marker via orthology, IEA based on Hif1a (Rno)
- hmox1a (heme oxygenase 1a): marker via orthology, IEA based on HMOX1 (Hsa)
- hmox1b (heme oxygenase 1b): marker via orthology, IEA based on HMOX1 (Hsa)
- hsp90aa1.1 (heat shock protein 90 alpha family class A member 1, tandem duplicate 1): marker via orthology, IEA based on Hsp90aa1 (Rno)
- hsp90aa1.2 (heat shock protein 90 alpha family class A member 1, tandem duplicate 2): marker via orthology, IEA based on Hsp90aa1 (Rno)
- hspd1 (heat shock protein family D (Hsp60) member 1): marker via orthology, IEA based on Hspd1 (Rno)
- il1b (interleukin 1, beta): marker via orthology, IEA based on Il1b (Rno)
- pdcd10a (programmed cell death 10a): marker via orthology, IEA based on Pdcd10 (Rno)
- pdcd10b (programmed cell death 10b): marker via orthology, IEA based on Pdcd10 (Rno)

Identifier: DOID:12337
Synonyms: scrotal varices; Varicoceles
Parent terms: is a vascular disease; is a male reproductive system disease; is a pelvic varices
